# opsin binding

Organism: Macaca mulatta
Source: Gene Ontology annotations
Aspect: molecular function
Evidence codes: IBA biological aspect of ancestor; IEA electronic annotation

Binding to an opsin, any of a group of hydrophobic, integral membrane glycoproteins located primarily in the disc membrane of rods or cones, involved in photoreception.

Genes annotated directly (1):
- PRCD (photoreceptor disc component): enables, IBA; IEA

Genes annotated directly: enables, IEA (4):
ARR3, IFT20, SAG, SPTBN5

Identifier: GO:0002046
Parent terms: is a protein binding
